Gene list: PMC5684139-41467 2017 1747 MOESM9 ESM.xlsx-AF 2Fold up-Gene Names
Species: Homo sapiens
Database: Enrichr library Rummagene signatures
Study: PMC5684139
Set type: gene sets mined from supplementary tables of open-access papers
Resource: https://rummagene.com/

Labelled up (718):
ZCCHC14, HSPA2, SPC24, SAA1, SP100, IRF3, DAAM2, KMT2A, SMOC2, PIGB, MSX2, GINS4, MID2, USP40, VRK1, TRIM72, SGTB, UBN1, CDC42EP2, ACP5, APOBEC3G, MARCO, TIPE2, PTGES, CELF1,
HLA-DRB1, NGFR, TSEN15, SNUPN, RBBP9, CEP350, LRRC45, FITM1, WDR53, DNAJB6, PRUNE2, PEX7, AKR1C3, TYMP, ZNF384, PAM, RAB3IL1, ALPL, SCARA5, FBXO30, CD248, MAFK, DMD, TMEM161B, CCDC97,
SP3, SDC1, CRACR2A, GNB5, SIPA1L3, MOXD1, SAA2, CASP2, KIAA0408, BRD9, CSF1R, PHETA1, PRKD3, GNAS, ASAP3, SORCS2, CLN6, NFATC2IP, PHYKPL, TTC14, BCAS3, SUSD2, DDX59, SCYL3, ADGRD1,
SNX29P2, OSR2, NFATC4, APOBEC3D, APOL1, PRKG2, FADD, CD36, TERF2IP, HLA-DRB5, HLA-DQA2, APOBEC3H, PPP2R3A, IRF9, DENND4B, TMEM98, RASSF8, CLDN11, GANC, HAUS4, CFAP97, N4BP2, RIN3, IFT22, TWIST2,
FRAS1, KCTD3, ALG14, SNX9, TTC7A, SMAD4, ENPEP, LSP1, SLC1A3, DDHD1, DDA1, ZNF511, FOSL2, RANGRF, CACNA2D2, ETS1, MTRR, HLA-DRB3, NSMCE1, INTS12, RERE, PTER, LRRC14, SLMAP, CARNMT1,
MEAK7, LTBP4, EMC1, UNK, CFHR1, GUCY1B1, CHAF1A, KIF7, ALKAL2, RMND5B, HLA-DRB4, ELN, DESI1, HYAL1, TNRC6B, APBB1IP, ST6GAL2, CORO2B, KRIT1, GANAB, BRPF1, MED13L, POLM, FMR1, EBF1,
NHEJ1, PPP2R2C, CNKSR2, TRIM13, IFIT1, NTAQ1, TMOD2, BBOX1, CD70, CMTM5, ABTB1, ANKRD54, DALRD3, RXRB, BIN1, EED, MB, PEG10, FAM76B, AZI2, ELANE, CXXC5, BORCS8, CPEB3, THAP12,
VIT, GPM6B, IRF2BPL, NARS1, MCM2, BBS7, CRP, RBM3, NUDT15, ARMH3, PRIM2, RAB11FIP2, RUBCN, TSHZ2, CHL1, MDFIC, DDO, TENM2, ZKSCAN1, RAB20, ZNF646, MKLN1, STXBP4, IFRD1, CBR3,
P2RX7, TRIM38, POMP, IL13RA2, ORC2, CYP7B1, ALKBH6, LURAP1L, ZBTB40, ALDH1A3, ARHGAP44, ZHX1, TPPP3, ABCA9, ZNF395, RBMX, MED18, DHX58, MX2, MFSD6, CACNB3, TCP11L2, TTC4, GEMIN6, WDR19,
B9D1, KATNB1, MCM5, KYNU, DAGLA, STX1A, BRD7, RNASEH2B, MRGPRF, DEPDC5, GUCY1A2, HLA-DQA1, YEATS4, BORCS5, SNED1, RB1, DES, SETD7, TNR, ANGPTL2, TOMM20, TMEM40, PPP2R5C, DPYD, CELA3B,
KDM1B, ABHD4, TMEM176B, CARHSP1, CEP112, TAMALIN, TSPAN18, IQSEC2, TSLIG3C, ZNF146, ZNF281, ZDHHC3, CCN5, DNM1, ANXA2P2, PRRX1, OLFM1, RPAP2, SERPINB4, PCDH18, HERC3, CRTC1, UBA7, MYH8, RASGRP2,
RSBN1, ACAN, FAM193B, PRR12, CEP120, NOVA1, STAG2, PIP5K1C, TNS1, HCFC2, IFT140, RNF168, EPHA4, RAP1GAP, RNASE2, AKR1C2, ZC3H14, SLFN11, CHI3L1, DSTYK, RNASE3, ANXA2, ELK3, FLRT2, QSER1,
CDC42EP4, PSMB9, SYTL2, MCTP1, RBL2, JOSD1, HAUS1, MED24, KIFC1, TRAF3IP2, CAMP, GINS3, STIM1, PCDHGB7, LGALS4, QTMAN, DUT, DAPK2, IFIT1B, ZDHHC20, NLRC5, EIF1AD, TNXA, CENPQ, TBC1D2B,
DTX3L, HECA, STK3, COBL, ELK1, NCOA2, NACAD, FOXK1, STX17, FBXO11, PPFIA2, CYP26B1, CRISPLD2, RIC1, RAB34, ABHD13, FGD1, TBX5, VGLL3, TMPO, EHBP1, HAUS3, ATXN3, MCM7, APOL3,
LZTS1, GPC6, AFG1L, PLCL2, PTS, LPIN2, CMKLR1, BNIP2, UPF3A, HAUS7, PEX5, SPRYD3, PPP1R9A, CCDC174, ENO1, GSN, RYR1, ZFP36L1, TBC1D2, ZNF740, TMEM254, CFHR2, TSEN54, IRS2, REM1,
JMJD1C, SSBP2, MT-ND2, GALNT17, SEMA7A, PXYLP1, RNASEH2C, GSE1, PI16, MOB3B, KLF4, PCDHGA9, HDAC10, RTN4RL1, BCL9L, WEE1, HIC1, CEP192, GDPD3, CDKN2C, RGS19, SESN2, PPP1R14A, LAYN, PPP3CB,
ZBTB3, TNFAIP2, IL1RN, PIP5KL1, ZNF436, FRA10AC1, HDAC5, STK11, DSN1, SSBP3, GINS1, CLCA2, GRAMD1B, ARHGAP28, APOL6, ACTR6, MSANTD2, IGFBP5, CD109, SNAP47, MED6, CCDC9, LRRN4CL, PRMT7, ANKRD13C,
MASP1, MAP3K8, SLC2A5, RC3H1, P3H2, IFT57, STON2, SMG1, VSTM4, NUP42, CYB5R2, MAPK13, NPTN, CTBP1, GBP5, RASA3, SEPSECS, KIAA1217, FEM1B, PNLIPRP2, IFIT3, APOBEC3F, NATD1, ITIH4, APOC1,
WDR62, OLFML2B, CENPK, LMTK2, TADA2B, SFRP2, BCL2, EBF3, GCNT1, ATXN7L3, TMEM119, PRPF39, SLC25A21, GAS7, R3HCC1L, CPA3, KIF20B, EPS15L1, ANGEL1, TCF12, CYGB, CAST, MCM4, YAE1, SAMD1,
ADCY3, AOX1, HSPB2, SART3, AADAC, TMEM182, ADH1A, POLD1, TTF1, ADK, BRAF, PIBF1, GFRA1, C3, NCALD, TNS2, KCTD9, SRCAP, CSTF2T, RALGPS2, FAM111A, AMPH, REST, HTATSF1, SNX18,
CADPS, SDK1, HSD3B7, C1S, CSPP1, PTPN13, ZNF407, EP300, HPDL, CTDSP2, LSAMP, FBXO4, ABHD2, WNT10B, TRAK1, FBXL12, CALHM2, PLIN2, INTS8, PARP9, ZC2HC1A, HPGDS, SUDS3, PIP4K2A, ECM2,
RUNX1, LDB1, ARAP1, NMRAL1, MAPT, CD68, LLGL2, ADAM22, NFIL3, SMIM19, RGL1, TTN, TRIM2, PPIP5K1, SIPA1, AKR1C4, ZNF346, ADPRH, XPNPEP2, HBQ1, CYP19A1, FMNL1, EEPD1, PKLR, PPP2R3B,
CRYAB, CBX8, MAP3K6, EPB41L3, PHF1, AAR2, AMER2, ZNF280D, KNTC1, IFT54, ADH1C, FUS, TANC2, RIOK1, ZNF688, ACTR5, SPINDOC, SOS2, TRHDE, NCAPG, PDK4, PTPRS, NFATC2, DCLK1, A4GALT,
NXT2, GTF3C2, ARHGAP15, ADH1B, KDM6A, DLC1, TRMT10A, KLHL12, HSPB7, ELF2, WTIP, TDRD3, CD300LG, C1R, RASSF1, THG1L, HMGN5, SNX29, MADD, CIAO2A, ITIH5, THTPA, JUNB, TULP3, CXCL12,
HAAO, CXXC1, SECTM1, HAUS6, EFS, SPC25, PLXNC1, SERPINB3, CDH4, ANKRD27, HPSE2, UFSP1, PARP10, SPIN1, ZCCHC24, INTS10, TAF4, TAF1C, RPS6KC1, APOBEC3B, TMOD4, DGKQ, ZFYVE19, GALNT15, MCM6,
CDC42BPA, KIT, TNXB, ISLR, APPL2, MAP3K2, ADGRA2, CSF1, LCMT2, PLEKHG4, PML, TOP3B, APOL2, PIH1D1, ST6GALNAC4, GALNT16, COLEC12, GLUL, TRPV4, CNTROB, PCK1, PAK1, IRF4, SLC5A3, ASPA,
HOXC6, TMEM141, MX1, FBXL17, HOOK2, MUS81, SLC9A9, RABGAP1, NAP1L4, UBL7, LIN52, IKBKE, CELA3A, CADM3, ORMDL1, TDRD7, TRMT2B, VASN, BRD8, DYNC1I2, IDO1, NUF2, ZEB2, COBLL1, TLN2,
AKR1C1, TLR3, ENGASE, TBC1D4, SLFN13, APOL4, PARP2, CAPG, NEK1, TEPSIN, ZFAND6, LIMS1, DNLZ, TUBGCP4, TAPBP, WDFY2, CHSY3, TGFBR3, FBLN7, PROCR, RDH5, TBX18, MASP2, FAS, MAP3K20,
CAPN15, ROBO1, HTRA3, KIAA0513, UBE2L6, NPHP4, ADAMTS5, NOL12, RNASE1, PLPP3, TNIP2, MITF, TUBGCP6, ZNF462, SBSN, LPAR1, GCHFR, JUND
